uridylyltransferase activity
Danio rerio, Gene Ontology annotations

Catalysis of the transfer of an uridylyl group to an acceptor.

Identifier: GO:0070569
Synonyms: uridyl transferase activity; uridyltransferase activity
Parent terms: is a nucleotidyltransferase activity
Child terms with annotated genes: UDP-N-acetylglucosamine diphosphorylase activity (2); UDP-glucose:hexose-1-phosphate uridylyltransferase activity (1); RNA uridylyltransferase activity (3); UTP-monosaccharide-1-phosphate uridylyltransferase activity (2); UDP-N-acetylgalactosamine diphosphorylase activity (1)
Aspect: molecular function
Evidence codes: IEA electronic annotation; IGI genetic interaction; IMP mutant phenotype

Genes annotated directly (2):
- tut4 (terminal uridylyl transferase 4): enables, IGI with tut7 PMID:29625039; IMP PMID:29625039; IEA
- tut7 (terminal uridylyl transferase 7): enables, IGI with tut4 PMID:29625039; IMP PMID:29625039; IEA

Genes annotated directly: enables, IEA (4):
- uap1 (UDP-N-acetylglucosamine pyrophosphorylase 1)
- uap1l1 (UDP-N-acetylglucosamine pyrophosphorylase 1 like 1)
- ugp2a (UDP-glucose pyrophosphorylase 2a)
- ugp2b (UDP-glucose pyrophosphorylase 2b)

Further genes annotated to more specific terms (2):
galt, tut1
